# NME2

Organism: Homo sapiens
Source: Harmonizome dataset Pathway Commons Protein-Protein Interactions
Set type: interacting protein
Association: protein-protein associations from low-throughput or high-throughput protein-protein interaction data
Measurement: association by data aggregation

NME/NM23 nucleoside diphosphate kinase 2. Nucleoside diphosphate kinase (NDK) exists as a hexamer composed of 'A' (encoded by NME1) and 'B' (encoded by this gene) isoforms. Multiple alternatively spliced transcript variants have been found for this gene. Read-through transcription from the neighboring upstream gene (NME1) generates naturally-occurring transcripts (NME1-NME2) that encode a fusion protein comprised of sequence sharing identity with each individual gene product. [provided by RefSeq, Nov 2010] (NCBI Entrez Gene Database, 4831)

Genes (790):
SUGP2, LRRC59, XPO5, SRPRA, PSMC6, TCP1, ANXA2, NOP56, YWHAB, DNM1L, RPS3A, GTPBP10, FXR1, HERC3, CLTC, TUBB, ISYNA1, ECPAS, YBX3, HTR1B, TRMT61A, ZNFX1, RBM7, ZNF787, LUC7L2,
ME2, PFKP, FBL, PSMC3, RAB10, EEF1A2, HNRNPUL1, TJP1, PIP4K2A, EEF2, DDX46, PTBP1, DAGLB, CSDE1, NF2, DKC1, G3BP1, GUF1, PPP2R2B, AKAP8, GSTP1, HMGB2, DNAH1, OPA1, ASNS,
FEN1, PRDX1, TRAP1, DDX21, CSNK2B, SIN3A, BNIPL, TRAPPC9, NTPCR, ACO2, VARS2, CNP, SSB, SMU1, TXN, TRAFD1, BZW1, NME4, RXRB, SNRPA, SF3A3, TRAPPC14, DDX1, NME3, CKAP5,
GPKOW, AKAP9, USP10, CYC1, ACTN4, HSP90B1, RRP12, RBM12, SNRPA1, HDHD5, EIF3D, GNG4, EIF2S2, NUMA1, MAP4, COPA, RPS27, PPP2CB, KRT8, KRT2, MAP7D1, UBC, IGF2BP2, SVIL, H2BC7,
GTF2E1, AP2A1, TIMM44, S100A7, PPP1R8, RNMT, RTCA, UBE2N, SOD1, LRPPRC, PCK2, AKAP11, KPNA3, MAIP1, HERC5, PRKDC, ATP1A1, HNRNPH1, SKA3, RBM42, SMC1A, SRP14, PCBP2, XRCC6, PSMB2,
HERC6, PPP2R1A, RPS10, KRT6A, HNRNPL, RAN, TRMT112, LSM7, RPL27A, ABCF1, TP53BP2, FHOD1, CCT3, CPSF7, IMPDH2, RBM10, HEBP2, DYNC1H1, EPPK1, RPS7, LIN7C, SSR4, IMP3, EIF3M, CDK20,
MED14, TERF1, MOGS, NUDT21, HYOU1, RPL22, CPSF1, PGK1, RPL17, HADHA, TPM1, LSM3, MPHOSPH10, CCT8, DBR1, EWSR1, SNRNP200, ATIC, KRT10, RAB7A, KRT6B, SRSF6, CAPZB, API5, TSN,
RORA, KRT18, NME1, DPY30, ARHGAP1, MDM2, PDIA3, DHRS2, GNG11, RPL18, TUFM, CCT7, PRP4K, RPS19, UHRF1, RACK1, NELFB, TUBA3C, TUBB1, PSMA2, RPS12, SLIRP, TSLIG3A, HEXIM2, HSPB1,
ILF3, TUBB4B, RPS23, DDX6, ASF1A, DHX38, GNG3, KRT19, GNGT1, HSPH1, EIF3F, MDH2, CNDP2, TSLIG3B, SMARCC1, SRSF5, DRG1, U2AF1, PFDN2, HSF1, SNRPC, PALS1, GTPBP1, SF3B2, SYNE1,
RPS4X, RPS29, RPS2, EIF3E, MAX, PPP2CA, FLNB, ZC3H4, TRAPPC10, CTTN, AK2, LONP1, ATP2A2, PRDX2, PES1, RAD23A, ANP32B, CWF19L1, POLR3C, TFAM, SRSF4, DDX54, LSM14A, SUPV3L1, NELFA,
GIT2, WDR1, ACTN1, THUMPD1, RPS15A, TSR1, ZCCHC8, HS2ST1, CAPRIN1, RECQL4, NARS2, MRPS12, PSMD9, SMURF2, PPP2R2D, RPL24, HUWE1, STIP1, LARS1, TIMM50, PRPF8, HEXIM1, NXF1, EIF2S1, POLR2C,
PLCB3, FUBP1, RAB1A, SRSF7, FDPS, RPL23A, MARS1, PRKCI, AKAP13, RPS4Y1, GTF2B, APEX1, RPL13, KRT9, SPATS2L, PDIA4, KYNU, NIF3L1, PFDN6, TFB2M, ERC1, KRT77, THRAP3, CPOX, MYH10,
SARS1, RBMXL1, TBCD, MICU1, BYSL, PRPF6, IPO7, NUCLEOLIN, SERTAD4, ARRB1, SERBP1, GNGT2, RANBP6, LRRC47, TRAPPC3, PATJ, DHX29, RPP38, RPL26, TMEM214, SIK2, FERMT2, RBM39, TUBA1A, POP5,
JUP, STRAP, EIF3A, MCM3, CCT6A, SKA2, NME2P1, ASCC3, MATR3, ESF1, DDX5, RRAS2, DHX15, CDK1, XRN2, PKM, MGST3, UGDH, HNRNPA2B1, DUS3L, PRDX6, HSPA1B, ZC3HAV1, AHNAK, VDAC3,
PRKAR2A, PSMC1, SRSF9, ATP5F1B, HNRNPA1, GTF3C4, GOT1, ESYT1, EXOSC6, CHCHD4, SNRPD2, PFKL, SNRPB2, GNB3, RORB, PGRMC1, ELAVL1, PPP1CA, PCBP1, POLR3D, ALYREF, CSE1L, CLIC1, MARCKS, H1-4,
HKDC1, RPS13, EML4, RHOB, PTK2B, GTF2I, LYZ, JUN, PABPC1, RTRAF, H3-3A, KPNA2, DCD, PRMT1, EEF1G, LSM1, RPS25, CAD, RPS16, HNRNPK, EPRS1, SRSF3, MOB4, EEF1E1, USP39,
UBE2L3, EIF4H, PEG10, SART1, TMX1, ACOT9, RPL31, PPP1R7, RPS14, PRKN, ARF1, GARS1, HDLBP, NELFCD, DAZAP1, POLRMT, XRCC5, SF3B3, HSPD1, GANAB, MPDZ, TIAL1, METTL1, DNAJC9, EIF4G1,
AKAP1, GPI, YWHAE, IK, TOP1, CPSF2, HARS1, TARDBP, EIF3L, ADD3, PUS7, HMGB3, CFL1, PSMB4, NOC4L, HNRNPLL, HARS2, DNAJA1, PECR, SRP9, HNRNPDL, CDCA4, ST13, OTUB1, TRMT2A,
U2SURP, KHDRBS1, EHHADH, ASPH, PYGB, EIF5B, HCFC1, DDX55, FANCD2, SNRPE, NSUN2, HNRNPM, RPS11, SGPL1, TAF15, ACLY, SNRPD1, PDE4DIP, PSMD1, RUVBL1, FIS1, UBA52, KRT14, EFTUD2, PRKAR1B,
TUBB3, RPS6, PARD3, CDC5L, KRT5, HADH, PDIA6, SND1, IDH2, VBP1, CS, SEC23A, PRPF19, TRIM28, G6PD, ENO1, GAPDH, TALDO1, GSN, RSL1D1, CLPB, PFDN1, EIF3B, NOS2, CTNND1,
PKLR, CCT5, ABT1, ICAM1, HSPBP1, PSMA7, IARS1, GEMIN5, GNG13, GRB7, MTHFD1, HSP90AB1, PSMD2, STUB1, SNRNP70, RPS26, HADHB, RPL11, RARS1, PLK1, ANP32A, ZC3H15, TRIM25, CBR1, CCT4,
IDH1, DDX3X, ABAT, HSDL2, HNRNPAB, HNRNPA0, MCCC2, SET, SKA1, ACACA, BSG, PUS1, DDX18, DNAJA2, MARK2, RPL5, MYBBP1A, NAA38, LUC7L, SFPQ, AP3D1, P4HB, SNRPD3, TUBA1C, GNG5,
UBE2K, CHCHD1, MAGOH, HPRT1, ARPC4, YBX1, EIF2S3, PGM2, AIMP1, HSPA9, LARP1, U2AF2, MYL6, GNB1, MAP7, SHMT2, RPS24, QARS, DCPH1, EEF1A1, TJP2, S100A8, HNRNPD, PFDN5, NOP58,
TAGLN2, RPS17, TIA1, BAG2, CIRBP, LSM2, MTREX, PFN1, FN1, PRKAR1A, ARL2, RAP2C, CACYBP, HMGB1, TPI1, VCL, TRMT6, TKT, GNG2, ILF2, CDK2, PRXL2A, NMT1, ACTC1, DYNLL1,
FLNA, CPSF6, GNB4, KHSRP, FUS, POLR2H, PSMD6, SSBP1, GNG7, MCM5, DDX42, CCDC124, HNRNPU, CDC73, CCT2, FASN, PLOD1, POP1, DHX9, HSP90AA1, GNG10, RPLP0, KPNB1, SCAF4, RPP30,
ESR1, TFPI, NEDD8, HNF4A, SYNCRIP, SRSF1, RFC1, RBMX, RAB5A, CTBP1, UBAP2L, RPL8, KRT16, DDX17, HSF2, POP4, ALDOA, RPS28, EZR, TUBB2A, ACTB, TNPO2, H1-10, DARS1, MTDH,
ALDOC, AARS1, AMOTL2, PSPC1, BAG3, HNRNPA3, CUL3, NARS1, VIM, ITGB1BP1, HSPA5, VCP, H4C6, RPN2, SRSF11, RPL38, MYH9, MAP2, SEC22B, VPS45, RPS9, SREK1, PABPN1, GNG8, KPNA4,
CTSD, RPL23, SLC3A2, PPP4C, DDX47, NHERF1, TMED10, DTD1, RPS18, EMG1, LDHA, PALM2AKAP2, HSPA4L, BCLAF1, GRWD1, ACAA1, TBXA2R, DHX16, PAFAH1B2, NOP9, SRSF2, PUF60, OXSR1, EIF4B, NOLC1,
PEG3, SUB1, GNB2, POLR3A, DDX39B, IQGAP1, EXOSC4, IGF2BP3, KARS1, EIF4A1, CCAR1, CAND1, PSMA5, EIF3C, COPG1, DIS3, RBBP4, YWHAZ, HSPE1, G3BP2, ETFA, PBXIP1, NACA, DSP, RBBP7,
DNM1, SF3A1, KRT1, SPTAN1, SF3B1, IGF2BP1, TARS2, KIF5B, LUC7L3, PPP1R10, RPN1, CDK5, FARP1, POLR2B, RPL3, LDHB, CDK12, CLTCL1, RPS8, EIF4E, PPP2R1B, PRDX3, NONO, NSDHL, NPEPPS,
PRPF31, HSPA8, INPP4B, RPS3, PHGDH, POLR2E, RTN4, USP7, H1-5, PSMD12, MAP4K4, GNG12, TUBA1B, AIMP2, TOX4, LSM6, RBM14, RBM3, NPM1, PC, MRM1, ACAD9, RPL35, FKBP8, HNRNPR,
DSG1, RUVBL2, EIF4G3, POLR1C, IRS4, RTCB, PGD, SF3B5, FAM120A, H1-2, FKBP1A, SRRT, FASTKD2, RCC1, FBLN1

Link: http://www.ncbi.nlm.nih.gov/gene/4831
